Transcription factor: KDM2A (lysine demethylase 2A)
Species: Homo sapiens
Database: ChEA3 tissue library, cervix
Content: genes co-expressed with the factor in samples of this tissue

Co-expressed genes (300):
MARK2, TPD52L2, NDE1, CDCP1, CASP2, UBE2Z, TBC1D10B, ZBTB7A, LDLRAP1, GRK2, LTB4R2, TOLLIP, ZNF185, HIVEP3, ITGB4, LASP1, DUSP7, RAB25, SHROOM2, GET4, WASF2, ANO9, LRP10, CDC42BPG, ABHD2,
NIBAN2, ARHGEF11, TOM1L2, HID1, CCDC88C, DLST, GNA11, UNC93B1, ZER1, CNKSR1, BRPF3, DTX2P1, ZFAND3, CRB3, SRCAP, SCAMP4, DAB2IP, STAT6, AKT2, PPP1R13B, TRIM8, NHSL3, ARID1A, ARFGEF3, SEMA4B,
LTB4R, IFFO2, ZBTB42, TMEM127, C17orf67, DNAJC5, CAPN1, ARHGEF5, DPP9, MED16, RAPGEF1, WDR1, ARHGAP23, CACNG4, MGLL, C19orf47, ZNF83, MEAK7, PNMA1, MAML1, HAS3, FOXK1, HMGA1, JUP, SAMD4B,
PERM1, GPSM3, ARHGEF1, A4GALT, KRT19, SHB, SERTAD3, FAM219A, LRRC8A, MICALL2, TNS4, CALB2, DVL3, SHANK2, NDST1, GNB2, RALGDS, LMNB2, POM121C, OSBPL2, CSK, SLC36A1, GIPC1, CEP170B, CLDN4,
RXRA, GATAD2A, SLC9A1, FCF1, SFN, PSD4, CRYBG2, EPHB3, AC009237.8, FBRS, SLC66A2, SPINT1, PEA15, ACTN4, EHD1, GMIP, PLEKHM1, SLC35H1, TAOK2, SH3GL1, FXYD3, RNF31, NAP1L1P1, CD6, SP6,
KRTCAP3, DTX2, STXBP2, BMP7, CLDN1, BCL2L1, GNA12, TFF1, PLXNA2, GSDMC, C19orf48P, PLEKHG3, ADCY7, TBC1D22A, SIPA1L3, CAPN2, PML, BCL9L, RABEP2, ZNF592, PKP3, CASZ1, SULT2B1, QSOX1, IGHV1OR15-4,
RP11-361C13.1, SDC1, ZC3H4, GPR27, PXN, PKP1, PLEKHN1, KIAA1217, C6orf132, LAD1, LIPE, SLC37A1, PHC2, NECTIN1, TMEM54, NUMBL, MCRIP1, KIF3B, MOB3C, ST14, SPINT2, HMGN2P3, EPB41L1, FOXN1, WIPF2,
ELF4, F8A1, TRAV12-2, GREB1, PLEKHG5, CTNND1, EPS8L1, NOTCH1, ARHGAP1, TSPAN15, AMN, TTPAL, FTH1P2, PTPA, TBC1D9B, PRKD2, GPR68, HK1, TRBJ1-6, LSR, AC093162.5, PLXNB3, IDH2, UBR7, RAB37,
RGS14, PHLDB1, RP11-486B10.4, EPS15L1, TNFRSF21, LAMB3, NRROS, LLNLF-173C4.1, PEAR1, SHFL, PPM1F, RPSAP46, TNC, FAT2, RPS6KA4, C10orf67, TNK2, PCSK2, TGFB1I1, TRBV19, TGM2, LRRC3, IGHJ2P, IGHV1-14, VANGL2,
B3GNT3, CAVIN1, TMEM185A, WIZ, TRBV3-1, PRKACA, PLEKHM1P1, IL4R, PTK6, RGS11, ADGB, MECP2, STK39, DSCAM, VPS37C, GPR4, CCDC120, RAPGEF5, LTB, LANCL2, ZDHHC18, RAI1, FLII, FAM131A, PTK2B,
DSG3, ZNF492, CD82, ITGA3, MAST4, PPARD, MGMT, DYSF, GRHL3, WASL, DYNLL2, CREBBP, TACSTD2, RIPK1, CORO2A, HCG4P11, TRAJ29, PTP4A3, HDAC11, PRMT2, H1-3, GJB3, RP11-989E6.13, KCNH6, ZBTB7C,
ZDHHC5, TMBIM1, CCDC144NL, SLC6A10P, TRBV5-6, RALY, XAGE1A, VWA1, KLF13, WFDC11, ZNF282, MTPN, MDFI, SLC6A8, TMC1, TRBJ1-5, RP11-805F19.4, ITPKC, DEDD2, CHTF8, RAMP3, PDLIM4, ATP8B1, CHMP4C, NCOA6
